# Simpson-Golabi-Behmel syndrome type 2

Organism: Rattus norvegicus
Source: Rat Genome Database disease ontology annotations
Evidence codes: ISO sequence orthology

A syndrome that has material basis in mutation in the OFD1 gene on chromosome Xp22 and is characterized by developmental delay, macrocephaly, and respiratory problems.

Genes annotated directly (1):
- Ofd1 (Ofd1 centriole and centriolar satellite protein): ISO from CTD; ISO from OMIM; ISO from ClinVar PMID:11179005

Identifier: DOID:0080342
Synonyms: SGBS2
Parent terms: is a X-linked recessive disease; is a syndrome; is a Multiple Abnormalities
